Organism: Xenopus laevis
Source: Gene Ontology annotations
Aspect: biological process
Evidence codes: IEA electronic annotation

Genes annotated directly (3):
- prps1.L (phosphoribosyl pyrophosphate synthetase 1 L homeolog): acts upstream of or within, IEA
- prps2.L (phosphoribosyl pyrophosphate synthetase 2 L homeolog): acts upstream of or within, IEA
- prps2.S (phosphoribosyl pyrophosphate synthetase 2 S homeolog): acts upstream of or within, IEA

GO term: 5-phosphoribose 1-diphosphate biosynthetic process
The chemical reactions and pathways resulting in the formation of 5-phosphoribose 1-diphosphate, also known as 5-phosphoribosyl-1-pyrophosphate.
Identifier: GO:0006015
Synonyms: 5-phosphoribose 1-diphosphate anabolism; 5-phosphoribose 1-diphosphate biosynthesis; 5-phosphoribose 1-diphosphate formation; 5-phosphoribose 1-diphosphate synthesis; 5-phosphoribosyl-1-pyrophosphate biosynthesis; 5-phosphoribosyl-1-pyrophosphate biosynthetic process
Parent terms: is a ribose phosphate biosynthetic process; is a 5-phosphoribose 1-diphosphate metabolic process
